Organism: Homo sapiens
Source: Alliance of Genome Resources disease annotations
Evidence codes: IAGP association of genotype and phenotype

Associated genes (1):
- PYCR2 (pyrroline-5-carboxylate reductase 2): implicated, IAGP

Disease: hypomyelinating leukodystrophy 10
A hypomyelinating leukodystrophy characterized by autosomal recessive inheritance of progressive postnatal microcephaly, severely delayed psychomotor development and hypomyelination that has material basis in homozygous mutation in the PYCR2 gene on chromosome 1q42.
Identifier: DOID:0060788
Synonyms: HLD10
Parent terms: is a autosomal recessive disease; is a hypomyelinating leukodystrophy
